# GOBP_GLUTATHIONE_METABOLIC_PROCESS

Organism: Homo sapiens
Source: MSigDB 2026.2.Hs, GO biological process

glutathione metabolic process

Members (55):
GSTP1, CTNS, GSTT4, GSS, GSTO2, CHAC1, GSTA3, SNCA, GGT7, GSTM5, GGTLC1, CHAC2, FMO1, HAGH, GSR, NAT8, GSTT2B, CNDP2, GCLM, GSTO1, GGT3P, GGT6, GGT5, GLO1, GGT1,
GSTM2, GSTM4, GLRX2, GPX1, OPLAH, GSTK1, GSTM1, GSTT2, NFE2L2, DPEP1, MGST2, GSTT1, MMACHC, GSTA5, ETHE1, GSTZ1, GCLC, GSTA1, GSTA4, HPGDS, GGTLC3, NIT1, GSTM3, GGTLC2, GSTA2,
SLC1A2, SLC1A1, GGT2P, SOD1, G6PD

Exact source: GO:0006749
